IRF3 (part 1 of 2)
Homo sapiens, Harmonizome dataset ENCODE Transcription Factor Targets

interferon regulatory factor 3. This gene encodes a member of the interferon regulatory transcription factor (IRF) family. The encoded protein is found in an inactive cytoplasmic form that upon serine/threonine phosphorylation forms a complex with CREBBP. This complex translocates to the nucleus and activates the transcription of interferons alpha and beta, as well as other interferon-induced genes. Alternatively spliced transcript variants encoding multiple isoforms have been observed for this gene. [provided by RefSeq, Nov 2011] (NCBI Entrez Gene Database, 3661)

Link: http://www.ncbi.nlm.nih.gov/gene/3661
Set type: transcription factor
Association: target gene-transcription factor associations by binding of transcription factor near transcription start site of gene
Measurement: transcription factor DNA-binding by ChIP-seq

Genes (4159):
DUSP6, MAP3K7, CSDE1, TIMM17B, PPP6R3, CD69, PAICS, CZIB, EBP, C9orf72, CREBRF, PPP1R9B, MPHOSPH8, BICRA, USF3, ENO1-AS1, SSTR1, GAA, TOMM70, KIF1B, GLA, MPZL1, EIF2B2, ACTR8, PHTF2,
SLC38A7, PRKCI, ZMYM6, RAD23B, MCM3, SAMHD1, COPS7A, ZNF43, ENTPD4, KHDRBS3, RAD52, EXOSC2, SNRPG, TLR7, MIR26A1, WASHC3, SNORD59A, SMIM12, KYAT3, UBALD1, RBM15, SZT2, H3C13, HIGD2A, ARL13B,
FUBP1, PCM1, CCT3, TBCCD1, NDUFAF8, HNRNPA1, MRPS7, GPCPD1, CNOT10, ENTPD7, SHPRH, TIGD5, NMRK1, LOC100506368, SCAMP2, TEPSIN, SLC16A1, CDCA3, MAGOHB, ASTE1, NUP88, MAPK7, MCM5, PUDP, IDH1,
SLC8A1, FAAP24, MIR4479, FAM185A, GRN, COX6A1, RSPH3, ZNF580, MAZ, MCEE, GSTO2, LRSAM1, AP5Z1, PET100, DNAJC17, SRM, PRDM10, ZNF397, HLA-E, WDR83, ATRX, ATPAF1, TRIP10, THG1L, MCU,
ZNF574, LOC100506746, GIMAP8, NRDE2, SH3GL1, SERTAD1, CCNI, NREP, DNAJC14, FUT2BP, POLR1B, SEPTIN1, PARS2, ZNF799, IL26, TSLIG2, RSPH1, PODNL1, ALKBH6, DCUN1D2, PMS1, AGAP11, MLLT10P1, TBC1D10B, TENT5B,
FBXO8, IRF1, FHIT, H2BC4, C11ORF48, MYRF-AS1, TAF1, PNPO, KIF27, EIF5, ERLIN2, CCDC106, OXSM, VAMP5, HDAC1, IFT140, ITPKB, CD83, CAMK2D, SMARCA2, TMEM170A, SPINK1, ATF2, PPWD1, ZNF675,
H4C9, GGA1, ELOC, NGDN, ASB2, SIPA1L3, CDKN2D, LRCH4, ATP7B, COL5A1, SLC25A25, XYLT1, TAF7, CCNB1, SRP9, GET4, OGFOD2, TYSND1, RPS10-NUDT3, RBSN, OXSR1, NUDT21, PLIN3, LOC391322, FCHO2,
EIF3B, SLAIN1, MCMBP, YJU2B, UBE3B, HAUS2, NUBP2, TICAM2, RER1, POC1A, CCT2, HMGN1, ZNF35, ZC3H6, RAB3A, FOXK2, TRAPPC11, NDUFAF2, RPL21P28, SPRY2, VPS50, TTC21B, UTP18, LOC100133091, METTL17,
BPIFB2, FLAD1, WBP1L, SYNC, PIGS, DEPDC1B, FBXW11, SDHD, H3C3, PICALM, PRUNE1, ZNF431, COX14, ZNF165, TIMM10, TMEM42, THEM4, STX5, SFT2D3, CCND3, ZNF93, CNPY3, CRELD2, IFT27, SMDT1,
GTF3C1, KCNQ1OT1, BMAL1, STAMBP, CNRIP1, RBM48, HMMR, TUBGCP6, FAM227B, DDX6, LOC100289361, E2F4, RBM42, ABI1, ZSCAN20, COX6B1, CD164, GGNBP2, ZFYVE26, ANKS1A, MEN1, STIM1, ZNF646, NFIA, ZNF436,
SEC23B, STXBP5, ZNF507, SNORD103B, PPAT, SETDB2, ZBTB5, DENND2D, SNORA6, ATPAF2, SNRNP25, ATP2A2, PHLDA1, NBR1, ANKHD1-EIF4EBP3, SAP30BP, DTWD2, NDUFAF6, P4HB, CCDC51, POGLUT2, SUCLG2, H2AJ, CRY1, C12orf75,
EPN1, LOC652276, HSPA9, HNRNPA1P10, TMEM116, FZD4, MIR629, COPS5, NDUFB3, ZSWIM4, MRPL34, NCBP2, TMEM45A, STIP1, RMND5A, PAEP, ZNF92, ORMDL2, CNIH4, CCT6A2P, ERAP1, DDA1, MR1, WDR7, PKM,
TP53I3, RBBP4, ELMO2, RBM5, PMS2, FAM193A, VCF1, HAUS8, ARMC1, MAVS, MRPL37, PNRC1, RND1, TIMM8B, TBCK, TYW1, TDP1, TSNAXIP1, MIR3652, ATP5IF1, SFXN5, C21orf91, PTMA, SUZ12, SELENOF,
NUP93, SNORA50C, TADA3, STRIP2, LOC730101, AP3M2, GUCY1B1, RETSAT, ADAM9, PPFIA1, PGRMC2, UBXN2B, RCCD1, RUMY4, GOLPH3L, GTF3C5, SGO1, ANO6, DCAF1, CABIN1, GNAI2, FKBP3, ZNF823, C1orf220, HUS1,
IDH3A, RNU6ATAC, WRAP73, SLC49A4, BDNF-AS, ASB16-AS1, ORC3, AKIRIN2, MIR4651, VASH2, KCTD7, UBAP1, C8orf44-SGK3, DRC12, PACSIN2, CHTOP, TMED1, ZNF138, EFCAB6, GNAS-AS1, EEF1D, WDR77, AQR, HNRNPL, CLDN12,
MTERF4, HACL2, ABHD4, TNPO3, FDPS, SNX15, ING1, H3C4, PLEKHH3, ABCB8, JARID2, HPS5, GAS2L3, LNPK, WDR37, RNF6, PLPBP, CIAO3, KPNB1, PPP1R12B, DHX9, ZNF211, ALOX5, RMI2, BEST1,
ADGRF3, TULP2, CFLAR, ULK4, SLC25A37, TAF6L, TGOLN2, RBP5, AGFG2, MXD1, DDX23, SPTLC2, YIPF2, CYB5R5, TIPARP, MIR4529, TESK1, HDGFL2, SLC9A1, MAP9, SVIP, LSM1, EEFSEC, PNKD, KLF13,
SNORD42B, LOC284009, MICALL2, OSBPL2, EPM2AIP1, NRBP1, EIF2S3, NAIF1, PKN2, MAN2C1, ERP29, RPL18A, SERPINI1, LUC7L3, RHBDF2, MAMSTR, ATP6AP2, KIF20A, POLR3F, NSL1, PMVK, ATP8B3, RPAIN, HGS, AZIN1,
ZMAT2, PGAP3, ARMC10, HSP90AA1, DPY19L3, ADIPOR2, MRPL58, AGPAT1, XKR9, H2AC11, NUDT19, ACYP1, AEBP2, HNRNPH2, SELENOT, ZDHHC12, ARL3, RELCH, ARHGAP26, HEATR1, MAP3K3, HNRNPA1L2, USP5, NSUN4, CEP44,
PPP1CB, NOP16, PDCD6, APOBEC3A, PACS1, CMTM8, TPRN, ZNF597, CKS1B, CMC1, RASAL3, FYN, BORCS7-ASMT, GATAD2A, ARID4B, MTF1, MIR3945, EARS2, ALKBH5, WDTC1, LARS1, POLR1D, ZDHHC5, ZYX, TNFSF11,
DAZAP1, SLC39A3, LOC339807, DPH3, MPLKIP, ZCCHC4, HYOU1, H4C5, CIT, H3C2, MTBP, TMEM33, CDK13, ZNF200, TBC1D15, MSTO1, CDIPT, DACT3, ATXN7L3B, CEP170, STIL, NOL8, ST3GAL3, EIF5B, SERTAD3,
TLE4, CHD8, JUND, KIAA0825, PBX1, C18ORF21, TMEM183A, DNAJB11, ACAD11, BBS10, PNRC2, SLC11A2, PAH, IGHMBP2, MTIF3, CANX, CACYBP, RPL12, TESK2, GLRX5, MIR130B, PDHA1, DHODH, ERCC8, KAZALD1,
ZDHHC13, BORA, HSPB6, C22orf39, TP53, RPS27, LACTB2, PI4K2A, CBX8, ARL2-SNX15, KCNAB2, AP5M1, ZNF428, H2BC26, NFATC3, ANKRD12, RAB4B, HNRNPUL2, C12orf57, NADK, AUP1, TMEM217, SMG7, TMEM160, FAM161B,
PAN2, CNOT1, SHCBP1, CRCP, RPL15, EHD4, CSNK2A1, CHCHD2, ZNF678, CSTF1, IPO13, NKAP, REXO4, DRAM2, KIF22, REEP6, FKBP8, CCDC66, FBXO9, TMUB2, DERL3, LINC01555, LRRC14, C8orf44, ZHX2,
ATM, MKRN2, FANCA, PARP1, CFAP97, ZNF256, SYNJ1, ANKRD13A, DHCR7, JPT1, CCDC159, MCCC1, SF3B6, CYB5B, ATP5F1B, H2BC18, SENP5, PTTG1IP, SMUG1, TAF12, NUP42, TYW1B, ATP9B, LPCAT3, HTT-AS,
FMC1, ORC6, MRPL21, TPP2, MIR1-2, VEZT, CENPA, LOC100289473, MIR4442, PCP4L1, PKNOX1, TCP11L2, TRIM24, GCSAM, ZNF324B, CROT, NR1D1, WIPI1, GOLT1B, ZNF267, ZNF445, MIGA2, TOP2A, KLHL24, ZNF613,
ERAP2, PLCG1, RNF4, C1orf50, CLK4, PRC1, DTYMK, EFCAB11, RPL24, MLLT1, RTP4, RPL13A, USPL1, WDR19, CD200R1, ALS2, ELMOD3, SLC33A1, ISCU, YPEL5, IL20RB, C1GALT1C1, C2CD4D, ZBTB40, AKAP8L,
ALKBH3, SND1, PIP5K1A, LOC283194, SMIM14, HERPUD2, SCAMP1, OTUB2, KLRC3, BPGM, ZFYVE19, CD274, PIAS3, OSBPL3, DNAAF6, NUP160, MC1R, ZSCAN32, HHLA2, ALG11, DIS3, H4C6, DNAJB12, KAT7, CNOT6,
EEF1G, PSMD11, NRF1, KDM5B, PRR11, NDUFA11, HMGCS1, TIAM1, DNAI4, SIVA1, NARF, SIL1, SLC25A40, PRPF19, NFYA, LILRB1, TMEM126B, ASGR2, SPTY2D1, SNRNP40, ARHGAP42, ACP6, NAPA, ISCA2, SETD1B,
TGFB1, ZNF595, PGP, PSMD3, PYROXD1, C17orf75, ZNF687, C6orf62, BUB1, KLHL9, INTS7, RCAN1, SARAF, POM121C, PER1, ANKRD34A, HSP90B1, E2F7, ALG12, OSGEP, TEDC1, MLH1, NAA10, TMA7, CD19,
HACL1, DCTPP1, ZNF776, AKAP8, COMMD7, KIAA0319L, SNX14, ZMYM5, CACTIN, RAD51B, MRPS18C, LOC100630923, C18orf63, SCIN, SEC13, C16orf46, ARHGAP1, PDCD4, SS18L2, TPGS1, ME2, MATCAP1, COMMD6, SFTPA2, MAP3K9,
SDHA, TMEM184C, GIN1, CLSPN, EML2, GLYR1, CAMKK2, MIR3190, BLM, NADK2, ASH2L, MIR632, TRIO, DBP, RALBP1, DHTKD1, RAB34, USO1, AKAP13, POLR3H, TMEM273, RBM10, ZNF271P, MEPCE, MYH15,
HDAC6, RBMS3, NOL3, ECT2, SACK1D, SSR4, NUMB, UFD1, PPID, RRN3, PPP1R3F, CPVL, FLJ25758, AK2, QRICH1, TLX3, STK4, GADD45B, CTR9, HAGH, PLK4, ACTR2, H2BC11, TOE1, ZNF8,
MOSPD3, TM2D2, KRABD5, KHSRP, PRDM10-DT, ASPM, NTMT1, MEGF9, CEP68, LRIF1, DDIAS, CCDC28B, SEC22A, MARCHF2, CLIP4, TBX6, LOC100505474, SNAPC5, PIMREG, MIR4724, PTBP1, ARID2, SIM1, IGFLR1, NCDN,
SIRT7, VMAC, CCDC77, VPS72, SCYL3, ITGAL, LIPT1, METTL25, TMEM38B, CAB39L, MIR4677, FCHO1, PIH1D2, FASN, MTRNR2L1, ZFAND2A, SYTL3, PARP11, DNAL4, PHF20, TPR, KCNK1, LOC339874, USP16, DROSHA,
SLC9A9, HMG20A, TNFRSF10B, FSD1L, DERL1, ZNF625-ZNF20, DNAAF3, DEF6, POLE2, SEL1L, KCNN2, GID4, DUSP14, VPS26B, TMEM79, DCLRE1B, CAMTA1, ATXN10, MASTL, MCM6, SNORA84, SAV1, LONRF1, CFAP36, IL2RG,
TSG1, MIR4690, ACTMAP, LOC100507217, UBFD1, UBE2E1, RTTN, ZCCHC17, RPS7, ZNF749, GCAT, MIR3688-2, CDK19, ELOVL3, THAP5, USP42, DCUN1D3, PCDHGB7, IPO11, STK40, HAPSTR1, YARS2, HK1, NUDT16, RNF168,
RPL6, TBCC, MTFP1, CCL3, HLA-DQA1, ZNF726, BNIP2, GORASP2, GBF1, FAM76A, H2BC7, ITPR1, LUC7L2, LEPROT, WDR3, ZNF724, ZSCAN2, NFATC4, FANCD2, GSTT1, MRPS31, SLC7A7, AP1AR, TMEM183BP, TMEM53,
LMLN, EMC9, FNDC3A, DHX29, AHR, LEPR, SIRT2, DDX10, SHKBP1, SPG21, AZIN2, PLEKHA8, ECE1, FANCM, SNX32, LMO4, FOXA3, WDR82, TMCC2, GNAZ, ZNF189, SPATA2L, GPR137, IFT56, SAMD4B,
LMNB1, CSNK1G3, MARK2, WAPL, OR5D16, PPM1B, ENPP4, ZFP1, COX17, TBC1D3F, FBXO11, RRM2, NCF2, ALAS1, RNF2, B9D2, USP48, MTRR, CHEK2, EMC2, SNORD126, PRPSAP2, RNF121, DVL2, HYAL2,
HCG25, DEFA6, H2BC14, IQGAP2, GATAD2B, BTN2A1, TCEANC, BRIP1, DERL2, MRPL46, KBTBD3, MPV17L2, CTDSPL2, RPS19, BRPF3, EIF3F, NR3C2, SPATA33, RUVBL1, FRG1, PHRF1, AMFR, RFTN1, HBE1, ATP5ME,
FUS, TMEM198B, KATNB1, IL4, NELFA, GTF2F2, IL10RA, AVPI1, XRCC6, ARL6, ARID5B, LAMP1, GSTCD, RBM14-RBM4, UQCC5, RPL27, HELQ, WRN, ZNF91, BORCS5, HEATR5A, TM7SF2, ZNF304, NUMA1, PLA2G6,
LARP7, ANKMY2, RPL14, SAPCD2, TXLNB, FAM217B, TXNDC15, PEX1, RNF216P1, CCDC6, CHD6, TSPAN4, LZIC, FAM111A, MANF, TNRC6B, CLUHP3, TCTN3, MARCHF3, MIS12, PADI2, ZNF207, TRA2B, MACC1, PATL1,
MRPL54, LENG8, UCP2, HEMK1, FASTKD1, RB1CC1, RNASE4, PSD4, ANP32A, CREB3, VCP, LOC644961, CCDC102A, CDC45, ZNF785, AKR7A3, EXOSC5, RABGAP1, ELK1, NRDC, AFF1, TUT1, LOC100379224, HNRNPLL, IREB2,
ATF7IP2, IVD, GALK2, TMEM167A, ZC3H7A, WIZ, PTPN12, GALNT18, H3C6, SNORD49B, SNORD87, PSMD4, HINT1, RALGAPA2, PIF1, VPS35, MSRA, H2AC15, IFT122, ASF1A, TASOR2, CD300C, FMO4, HYCC1, MED8,
TMEM167B, EFCAB14, FBXW2, SAXO6, KDM5A, P2RX6P, ATF6B, KLF6, MAP3K12, ZDHHC17, ARHGAP31, MRPL39, TFB1M, CNIH1, XPNPEP3, BCKDHA, MARCKSL1, AP3D1, MRPS30, ADSS2, CEP162, BHLHE40, KRCC1, KHDRBS2, RAPGEF6,
BBS1, YBX1, SP140, GTF2E1, CEBPE, ELAVL2, YWHAZ, CNNM2, ABCA11P, TMPO, RPL34, PLEKHB2, NOL6, OLR1, PCNA, RUFY1, RAB11FIP1, B4GALT4, NUP54, GPX4, CCNG1, MSANTD4, HSPA2, HNRNPA3, MIR3143,
KDM5C, TEN1-CDK3, C11orf65, TECPR1, COX6C, SERBP1, MGME1, UIMC1, ZNF878, UBR1, UBR7, CTPS1, XPOT, TP53BP1, ALKBH7, CORIN, MRPS23, LCP1, ZCWPW1, OTX1, PAXBP1-AS1, SLC27A2, H4C1, CWC27, ZNF491,
DESI1, MLX, H2BC15, ZNF622, IGSF9B, ZNF282, MAGI3, LMBRD2, ADD1, ZFP91, MIR3648-1, EXOC5, CRELD1, FLYWCH2, SLC30A1, BTN3A1, XBP1, TRIM68, ARHGAP19-SLIT1, ZSCAN12, TSLIG3B, SYNRG, RBM33, MIR4665, ZNF688,
CIITA, NLRP1, SZRD1, SHBG, KIAA2013, DECR1, H3C1, RIBC1, RFWD3, ZNF33A, SMIM7, TMEM9, CKAP5, CCDC28A, FRYL, EDC4, KIF18B, SMARCD3, ACTR1A, SKA2, MCM10, RCN2, WDR81, MIA3, CYTIP,
KDM4A, SLC2A12, POLR1A, NAXD, ZNF691, KIF2C, MAPK9, OXNAD1, PYCR1, AP3S1, UBE2T, DIABLO, WBP2, RPS5, RALGPS1, TRIM9, ZC3H12C, ENSA, PARP6, CCDC61, C9orf85, DOC2GP, ANKZF1, M6PR, ZDHHC24,
CDC123, CALU, NANOS1, RUSC1-AS1, E2F3, MIR4514, MITD1, CEP192, MRM1, NUCKS1, PIK3R1, EXOSC1, EVI5L, LAPTM4A, AIMP2, RNF26, PALS1, CCDC146, CETN2, COPS3, TRADD, RNF181, ZNF569, MS4A15, MAT2B,
CCDC47, PWP1, CTSB, ELP6, SQLE, TUBA1C, TPT1, SIDT2, FAM111B, ZDHHC9, THSD1P1, PIGN, ILF3, KIF20B, PPIA, LOC100289495, CDK1, KCTD16, BCL6, MYL12A, HMOX1, GOLPH3, BRMS1L, MFSD12, CABLES2,
H2AC13, DCAF7, BLOC1S3, DRC9, HSF2, ZNF343, NARS1, DDX52, ITPKC, XAB2, GTSE1, C12orf60, HAS2-AS1, HDAC2, KSR1, CFAP43, NDUFS6, JAM2, TBC1D3, NUDT6, MIR4754, SCAND1, RAB1B, SOX4, WDR47,
IGBP1, METAP1, MIR4687, NDUFAF1, VPS26C, DCTN4, MTERF2, ZNF736, SNX13, NOB1, POLR2L, NWD1, VPS4A, AMER1, TMEM91, HSPA4L, FBXL19-AS1, FHIP2A, DDX56, BET1, RPS14, SNORA63, USP30, WDR26, FKBPL,
BRCA1, FDXR, ZNF419, FGD2, SLIT3, SERF2-C15ORF63, SESN3, ARL6IP1, RECQL, MTR, NAA15, SNORD58A, ZNF565, CREB3L4, BRWD1, HIKESHI, LCA5, ZBTB49, DDIT4, ARID4A, ZNF225, PDXP, LINC00265, PHIP, RTN4,
NUDT5, EID2, MXD4, ARL5C, E2F8, BCAT1, CLTA, DHX38, INKA2, CDC25B, WDFY2, CCDC191, CNOT11, POLM, SRSF6, MIR3913-2, TNFRSF13B, SFXN2, KANSL2, GON7, GNA11, NCR2, MIRLET7I, CHAF1A, ATP8A1,
LTN1, PPIF, CCDC34, DGCR8, SEPTIN9, CEPT1, CORO7-PAM16, RAD54L, COPB2, GPR183, ARRDC1-AS1, MAN2B1, STT3B, HP1BP3, CD1D, RBM6, MGAT2, TOMM40, BTD, ZNF334, MBNL2, WEE1, COPE, CTNND1, ACAT2,
SLC25A36, ZC3H12D, BIRC2, RSBN1L, SORT1, TIMM29, H4C3, SNRPD3, SNX5, DCLRE1C, STAT2, NABP2, BLOC1S6, PCLAF, FRK, MCM3AP, ATP5MC1, LRRC8D, KIF11, WDR25, B3GALT6, PNPLA8, ARHGAP19, ZNF253, FBXL19,
WBP11, PHF8, MAPK14, GSS, H2AC8, ERCC5, IRF8, ARHGDIG, ARTN, UNG, LINS1, TUG1, TWF1, PPP2R3C, NUDC, HPSE, ZNF219, PRR12, NBPF1, TRAPPC2B, DUSP23, CDC25A, UXT, XXYLT1, TTLL11,
PHACTR4, SLC25A46, LANCL2, ROGDI, POM121, CRLS1, RAP2A, ERV3-1, GTF2H1, PAK6, ZBTB32, ZNF787, WDPCP, SEC22B, BTN3A3, LOC100133315, PRPF40A, MTFR1, INSIG1, AGBL3, TIGAR, FGD6, KCTD2, MIR181A2HG, DCAKD,
ZNF814, MCCC2, CFAP184, NUSAP1, KBTBD8, ASPN, COX15, PYCR3, XRRA1, PPP1R7, CAPZA2, CORO1C, SHF, FAM174A, SNORA81, MIR210HG, HSPH1, STRA13, DNAJC8, IK, TMEM117, ATG101, ZSWIM7, SPSB3, HOOK1,
SUGP2, LDHB, INTS6, ZNF493, LINC02909, PLA1A, KCTD5, FSIP1, LOC100289561, SMC5, SARNP, ANKRD27, JUN, TAMM41, ZNHIT3, RPS3A, RAP2B, GYS1, NUP62CL, VMP1, NUCB1, OARD1, SNORA71B, KAT5, LOC648987,
DAZAP2, MRTFA, TMEM161B, BTF3, APPL1, MOCS3, EIF3D, PIK3C3, H2AC18, FAM110A, ZNF213, SHMT1, MACO1, IMMP1L, NAT10, SUV39H2, POLI, TNFRSF14, EXD2, TSGA10, EFCAB12, STN1, POU2AF1, SEC62, MTERF3,
ANKRD17, ZBTB3, PDCD1LG2, DTNB, MIR1470, SMG5, SLC35B1, POGLUT1, UBE2I, RANGAP1, NDUFA3, COX20, CEP20, BRK1, SMAD2, WDR87, FERMT3, ODR4, ADRM1, NDUFV3, KCTD9, BCL2A1, DCTN3, DHRS2, TDG,
IDI1, AURKA, TSLIG3C, RASSF7, MMUT, TPP1, RAB8A, PSMB3, EXOC3L1, CALM3, RCL1, EIF4G2, CERS5, CHST13, FER, MIR4278, KCTD21, H4C4, BPIFA2, NPY4R, PA2G4, U2SURP, AARS1, ANAPC13, GTF2A1,
GNG2, DNAJC27, ARSB, LRRC8B, EWSR1, XRCC3, TCP11L1, SKP1, WDR36, VWA5A, DNTTIP2, GBP5, KIF18A, SKAP2, CDV3, HMBS, DCDC1, MRPL44, RAB40C, ERO1B, BABAM1, BCAS2, RHPN1-AS1, NT5DC2, WTAP,
RPL17-C18orf32, TIMM50, RAB5C, PPP3CB, ARNT, METTL15, ZNF441, HNRNPUL2-BSCL2, PTRH1, HNRNPA0, CLDN2, GTSE1-DT, SYVN1, HNRNPAB, PBXIP1, SNRPD2, ZFPL1, LOC100507462, H2BC17, CEP83, B3GNT7, RAB39A, CYSRT1, RECQL5, HEXIM1,
RPS19BP1, CHCHD3, CYB5A, METTL2A, MRPS27, NLRC4, EIF2A, DNAJB6, ARL8B, SELENOO, DHX36, RIOK1, ANO10, RWDD3, CD74, AVL9, C19orf44, HINT3, VMA21, UBXN4, SNX11, CEP85, NUP98, MBD3, DCAF6,
MIR564, HMGCR, LOC100289511, VEGFA, CARINH, RBM8A, LOC644656, MIR301B, C10orf53, ZNF772, IQCB1, LGALS17A, SCLY, PNN, SLC25A32, HBEGF, RAB11A, PLEKHH2, ZNF815P, INCA1, ZBTB7B, ZNF681, YWHAQ, DEXI, CISH,
NRN1L, LOC100507373, MBOAT2, CS, SEPHS2, HBP1, MADD, CKAP2L, TMED2, APEX1, TSKU, GPR108, LENG1, DMXL1, UBP1, GLTPD2, CHAC1, RPL9, EEF1A1, HEXIM2, PPIB, TBP, CD27, KATNIP, SSR3,
SP1, KCMF1, ISG20, MON1B, PLCL1, SUDS3, OS9, ASB7, ETV5, OXLD1, MIR4325, NOL7, ZNF586, RAN, DNAJC28, COPS2, KLHL28, GTF2B, CHD1L, MINDY1, SLC25A3, B4GALT5, LAMTOR2, MMACHC, OGDH,
RRP9, LOC100505549, TECR, CCNA2, KIF24, CNEP1R1, NFYB, CASP8AP2, PTP4A3, NEK11, TIMM44, G3BP1, CPLANE2, RELA, KLF7, PLAAT4, COXFA4L3, SPTBN4, WRAP53, MIR4779, GNPTG, IER5L, PSMA3, ACSL5, GOLGA2,
NSFL1C, LRCH1, RP2, DNAAF9, MRPL51, ROCK1P1, PSMC1, UBR2, N4BP2, TAF9B, MIR3651, ZNF418, MCUB, CAAP1, EIF4A1, ZNF24, PDIA4, NUFIP2, ZNF487, NRON, NMT1, TRA2A, NPHP4, TTF2, KRTAP5-6,
DPH2, ACSS2, MBTPS2, RAB4B-EGLN2, SOCS5, TOX4, MTHFD2, CDCA5, MTX1, ATG2A, NOP58, SLC35F6, PPAN, CASP3, ITPR2, SEC24A, TYK2, DYNLT4, CENPI, ZC3HC1, CHKA, SRP54, RPL29, HINT2, CD70,
LAPTM5, SNORA61, GET3, CWC15, BIVM, MAP1LC3B2, TMED7-TICAM2, ZNF2, MTPN, DOHH, HERC3, CYCS, NGLY1, SLC68A1, TCTN2, GDI2, CALCRL, FAM120AOS, SLX4IP, ST13, SIPA1, PMF1, FLNA, HDHD2, ANKRD10,
HOXA1, MVD, CNOT9, KDM6A, ZBTB20, H2AC12, COL11A1, MRPL13, NYNRIN, FADS2, MRPS18A, KCNJ13, TMEM63C, YIPF5, FAM120A, SET, CNOT3, H3C7, TARBP2, HDAC11, LRRC28, GBA1, CHCHD7, HOTAIRM1, PSMC3IP,
DZANK1, CREB3L3, F11R, TMF1, TMX2-CTNND1, DHCR24, H4C11, PDK2, ZNF826P, AAMP, LYSMD3, CENPF, XIAP, CELF3, TRAPPC6A, DTL, CNST, PSKH1, DOK3, MORN1, MED24, RTN4IP1, BATF, HLCS, CDKL2,
GCA, ANG, NEK7, FBXO38, FBXL13, SEPTIN7P2, AIRIM, ZNF277, NKAPD1, METTL23, H2BC12, SUGT1, LINC00339, TMEM243, IFT70A, METTL14, MAB21L3, C15orf61, LOC100507577, MIR4273, FANCF, SNAP47, KIAA1586, DIAPH3, CTNS,
CDC50A, ZRANB2, RIPK3, PHYKPL, GTF2I, ZFR, FANK1, LINC00597, DNM2, SAP130, SHPK, MAML1, H2AC20, ARHGEF10, SWSAP1, TMEM17, BRD10, NHLRC3, CCDC137, STK35, ZNF100, DNAJA4, PGM2, APOLD1, TXNDC12,
ATG12, LMBRD1, IARS1, THAP8, RPL21, YY1, PRMT5, COL13A1, SENP2, MICU1, FCHSD2, ZNF408, GGA3, MTFR2, EPHB1, QTRT2, OLFML3, ZNF174, ZNF850, SDHAF3, EIF1, CLSTN3, CERS6, C1RL, LYRM1,
ST7L, WDR5B, EMD, TMEM39B, MRPL55, AMACR, PLEKHA2, NUP37, SETD5, SMC1A, HLA-L, RAD51AP1, CSE1L, CDC27, MOV10, GUSBP2, WASL, GTPBP1, ACY3, TPRG1L, IRAG2, TDRD3, TOMM6, ZNF555, KLRC4,
TAF15, GSK3B, ANKRD11, RBAK-RBAKDN, KDM2B, LGMN, SNORD57, RTEL1-TNFRSF6B, KBTBD2, DNAJB5, SPAG7, A2M, HSPA13, KCNC3, HCN3, MORN4, SPRY1, OPA3, MIR639, EXOC4, ADH5, TOMM5, DPAGT1, LOC148413, MRPS21,
SBDS, SNW1, TMEM242, ADIRF, ATXN2L, LSM5, MYH7B, GPBP1, CYB5D1, WBP4, ADAMTS6, H2BC5, PFDN4, GPT, SNORD86, CDCA2, TOP2B, G3BP2, ZNF554, SGTB, DYNC1LI1, MAP2K3, CCNE2, WNK1, SFPQ
